Organism: Homo sapiens
Source: Harmonizome dataset DisGeNET Gene-Disease Associations
Set type: disease
Association: gene-disease associations curated from genetic association studies
Measurement: genetic association by data aggregation from genome-wide association and other genetic association studies

Genes (31):
- BDNF (brain derived neurotrophic factor)
- CALCA (calcitonin related polypeptide alpha)
- CCL2 (C-C motif chemokine ligand 2)
- CSF1 (colony stimulating factor 1)
- CXCR3 (C-X-C motif chemokine receptor 3)
- CXCR4 (C-X-C motif chemokine receptor 4)
- DLG4 (discs large MAGUK scaffold protein 4)
- DNMT3A (DNA methyltransferase 3 alpha)
- EPHB2 (EPH receptor B2)
- GRIN2B (glutamate ionotropic receptor NMDA type subunit 2B)
- IL10 (interleukin 10)
- IL1B (interleukin 1 beta)
- IL4 (interleukin 4)
- IL6 (interleukin 6)
- KCNIP3 (potassium voltage-gated channel interacting protein 3)
- LIMK1 (LIM domain kinase 1)
- MAPK1 (mitogen-activated protein kinase 1)
- MMP2 (matrix metallopeptidase 2)
- ORAI1 (ORAI calcium release-activated calcium modulator 1)
- P2RX4 (purinergic receptor P2X 4)
- PIK3CA (phosphatidylinositol-4,5-bisphosphate 3-kinase catalytic subunit alpha)
- PIK3CB (phosphatidylinositol-4,5-bisphosphate 3-kinase catalytic subunit beta)
- PIK3CD (phosphatidylinositol-4,5-bisphosphate 3-kinase catalytic subunit delta)
- PIK3CG (phosphatidylinositol-4,5-bisphosphate 3-kinase catalytic subunit gamma)
- PRKCG (protein kinase C gamma)
- RACK1 (receptor for activated C kinase 1)
- S1PR1 (sphingosine-1-phosphate receptor 1)
- SLC6A4 (solute carrier family 6 member 4)
- STAT3 (signal transducer and activator of transcription 3)
- TNF (tumor necrosis factor)
- TRPV1 (transient receptor potential cation channel subfamily V member 1)

Gene set: Central Nervous System Sensitization
Link: https://www.disgenet.org/browser/0/1/0/C2938905
